Organism: Homo sapiens
Source: Harmonizome dataset GeneSigDB Published Gene Signatures
Set type: PubMedID
Association: gene-PubMedID associations by PubMedID of publication reporting gene signature
Measurement: association by data aggregation

Genes (59):
ASAH1, ASNS, ASS1, BTG1, CAPN3, CCN2, CCNG2, CEMIP, DDIT4, DEPP1, DHCR7, DIO1, DLK1, DNAJC12, ELOVL6, ERG28, F7, FABP1, FNDC4, GDF15, GDPD3, GRN, HMGCR, HMGCS1, HPN,
IGFBP1, IL6R, INHBE, ITIH3, LIPA, LPIN1, LSS, NR0B2, NUPR1, OPTN, ORAI3, PHYH, PNPLA3, PRSS8, PSPH, S100P, SCD, SERPINA3, SLC7A11, SLCO4C1, SMPDL3A, SPINK1, SPON2, SQLE, STX3,
SULT2A1, TM7SF2, TPP1, TRAPPC6A, TRIB3, TRPV2, TTR, WIPI1, YPEL5

Gene set: 15342952-Table4
Study: PMID:15342952
Link: http://genesigdb.org/genesigdb/signaturedetail.jsp?signatureId=15342952-Table4
